Organism: Canis lupus familiaris
Source: Gene Ontology annotations
Aspect: biological process
Evidence codes: IBA biological aspect of ancestor; IEA electronic annotation

Genes annotated directly (1):
- NPHP3 (nephrocystin 3): involved in, IBA; IEA

Further genes annotated to more specific terms (1):
MESP1

GO term: convergent extension
The morphogenetic process in which an epithelium narrows along one axis and lengthens in a perpendicular axis.
Identifier: GO:0060026
Parent terms: is a morphogenesis of an epithelium
Child terms with annotated genes: convergent extension involved in gastrulation (1); convergent extension involved in organogenesis (1)
